Organism: Dictyostelium discoideum
Source: Gene Ontology annotations
Aspect: biological process
Evidence codes: IBA biological aspect of ancestor

Genes annotated directly (2):
- vps37 (Modifier of rudimentary family protein): involved in, IBA
- vps4 (AAA ATPase domain-containing protein): involved in, IBA

Further genes annotated to more specific terms (6):
alxA, tom1, vps22, vps25, vps28, vps36

GO term: ubiquitin-dependent protein catabolic process via the multivesicular body sorting pathway
The chemical reactions and pathways resulting in the breakdown of a protein or peptide covalently tagged with ubiquitin, via the multivesicular body (MVB) sorting pathway; ubiquitin-tagged proteins are sorted into MVBs, and delivered to a lysosome/vacuole for degradation.
Identifier: GO:0043162
Synonyms: ubiquitin-dependent protein breakdown via the multivesicular body pathway; ubiquitin-dependent protein catabolic process via the MVB pathway; ubiquitin-dependent protein catabolism via the MVB pathway; ubiquitin-dependent protein degradation via the multivesicular body pathway
Parent terms: is a ubiquitin-dependent protein catabolic process
Child terms with annotated genes: protein transport to vacuole involved in ubiquitin-dependent protein catabolic process via the multivesicular body sorting pathway (6)
